# Mental retardation short stature scoliosis

Organism: Homo sapiens
Source: Enrichr library Rare Diseases AutoRIF ARCHS4 Predictions
Set type: genes associated with a disease
Resource: https://amp.pharm.mssm.edu/geneshot/

Genes (200):
A2M, ABCC1, ACIN1, ADH6, AFF4, AFM, AHNAK, AKAP13, ALB, AMBP, ANGPTL3, ANKRD52, ANO6, AOX1, APOA5, APOH, ARFGEF2, ARG1, ARHGAP35, ARHGEF11, ARHGEF12, ASGR2, ASXL1, ATP2B4, ATRN,
BAZ2A, BIRC6, BLTP1, BLTP2, C1RL, C1S, C3, C4A, C4B, C4BPA, C5, C8A, C8B, C9, CDC42BPB, CEMIP2, CFB, CFH, CFI, CHPF2, CIC, CNOT1, CP, CPB2, CPD,
CTNND1, CYP2C8, DDX17, DIDO1, DYNC1H1, EP300, EP400, EPG5, EPHX1, ERGIC1, ESYT2, F11, F2, F5, F9, FAM120A, FGA, FGB, FGG, FGL1, FLNA, FLNB, FNDC3B, FOSL2, FTCD,
FURIN, GAK, GBF1, GPR107, H6PD, HDLBP, HECTD1, HECTD4, HEG1, HPR, HPX, HTT, HUWE1, IGF2R, IL13RA1, IL6ST, INPPL1, ITIH1, ITIH2, ITIH3, ITIH4, ITPR2, KDM2A, KDM5C, KHNYN,
KIF13A, LAMB2, LAMC1, LMO7, LRP1, LRP5, MACF1, MAT1A, MAVS, MBL2, MBTPS1, MED12, MED13, MED13L, MST1, MYH9, MYO9B, NCOR2, NDST1, NFAT5, NID1, NOP9, NOTCH2, NUMA1, ORM1,
ORM2, OSBP, OSMR, PACSIN2, PAH, PARP4, PCNX1, PHRF1, PICALM, PKD1P1, PLG, PLXNB2, POR, PROC, PROS1, PRPF8, RALGAPB, RIC1, RNF169, RNF213, RP11-958N24.1, RP5-966M1.6, RPTOR, RRBP1, RREB1,
SEC16A, SEC61A1, SERPINA1, SERPINA5, SERPIND1, SERPINF2, SH3PXD2A, SLC12A4, SLC26A1, SLC39A14, SLK, SMCR8, SMG1, SMURF1, SNTB1, SNX33, SP1, SPTBN1, SRCAP, SRRM2, SUPT6H, TAOK2, TBC1D2B, TBC1D8, TCF20,
TEP1, TGFBR2, TGOLN2, TLN1, TMEM127, TMEM131, TMEM63B, TNRC18, TRAPPC10, TRIO, TRIP12, TRRAP, UBR4, UGGT1, UGT2B10, UPF1, USP24, UTRN, VPS13D, WDFY3, WDR26, WNK1, ZDHHC5, ZNF592, ZSWIM8
